Cell type: Thalamic precursors, Brain
Species: Mus musculus
Database: singleCellBase
Papers: Stalled developmental programs at the root of pediatric brain tumors
Tissue: Brain

Markers, PMID 31768071 (2):
Barhl2, Olig3
